# Aortic aneurysm familial thoracic 4

Organism: Homo sapiens
Source: Enrichr library Rare Diseases AutoRIF Gene Lists
Set type: genes associated with a disease
Resource: https://amp.pharm.mssm.edu/geneshot/

Genes (66):
- ELN (elastin)
- CRP (C-reactive protein)
- BCL2L1 (BCL2 like 1)
- JAK2 (Janus kinase 2)
- TIMP4 (TIMP metallopeptidase inhibitor 4)
- SRC (SRC proto-oncogene, non-receptor tyrosine kinase)
- PTPN22 (protein tyrosine phosphatase non-receptor type 22)
- COL15A1 (collagen type XV alpha 1 chain)
- MOK (MOK protein kinase)
- MVP (major vault protein)
- SELL (selectin L)
- MMP2 (matrix metallopeptidase 2)
- BCL2 (BCL2 apoptosis regulator)
- ADAMTS4 (ADAM metallopeptidase with thrombospondin type 1 motif 4)
- CAD (carbamoyl-phosphate synthetase 2, aspartate transcarbamylase, and dihydroorotase)
- FH (fumarate hydratase)
- GAN (gigaxonin)
- ADAMTS1 (ADAM metallopeptidase with thrombospondin type 1 motif 1)
- DDIT3 (DNA damage inducible transcript 3)
- RBBP8 (RB binding protein 8, endonuclease)
- CD68 (CD68 molecule)
- PALM (paralemmin)
- COL3A1 (collagen type III alpha 1 chain)
- ARC (activity regulated cytoskeleton associated protein)
- MMP14 (matrix metallopeptidase 14)
- FBN1 (fibrillin 1)
- NOTCH1 (notch receptor 1)
- SMAD2 (SMAD family member 2)
- NLRP3 (NLR family pyrin domain containing 3)
- MFAP2 (microfibril associated protein 2)
- EDA (ectodysplasin A)
- TIMP3 (TIMP metallopeptidase inhibitor 3)
- APOO (apolipoprotein O)
- MMP13 (matrix metallopeptidase 13)
- REN (renin)
- VCAN (versican)
- MUS81 (MUS81 structure-specific endonuclease subunit)
- SMAD3 (SMAD family member 3)
- BAX (BCL2 associated X, apoptosis regulator)
- LTBP3 (latent transforming growth factor beta binding protein 3)
- PXN (paxillin)
- BAK1 (BCL2 antagonist/killer 1)
- TNF (tumor necrosis factor)
- AAAS (aladin WD repeat nucleoporin)
- ATF4 (activating transcription factor 4)
- CASP1 (caspase 1)
- SERPINE1 (serpin family E member 1)
- TGFBR2 (transforming growth factor beta receptor 2)
- SLC2A10 (solute carrier family 2 member 10)
- TGFBR1 (transforming growth factor beta receptor 1)
- MYH11 (myosin heavy chain 11)
- PTS (6-pyruvoyltetrahydropterin synthase)
- PDGFA (platelet derived growth factor subunit A)
- MMP9 (matrix metallopeptidase 9)
- ACTA2 (actin alpha 2, smooth muscle)
- TGFB2 (transforming growth factor beta 2)
- EFEMP2 (EGF-like fibulin extracellular matrix protein 2)
- VEGFA (vascular endothelial growth factor A)
- LIMK1 (LIM domain kinase 1)
- COQ8B (coenzyme Q8B)
- ACE2 (angiotensin converting enzyme 2)
- ACE (angiotensin I converting enzyme)
- TGFB1 (transforming growth factor beta 1)
- TSC1 (TSC complex subunit 1)
- EGF (epidermal growth factor)
- CASP3 (caspase 3)
